Organism: Rattus norvegicus
Source: Rat Genome Database disease ontology annotations
Evidence codes: ISO sequence orthology

Genes annotated directly (14):
- Arhgef10l (Rho guanine nucleotide exchange factor 10 like): ISO from ClinVar PMID:26350515
- Amot (angiomotin): ISO from ClinVar PMID:26350515
- Dlg4 (discs large MAGUK scaffold protein 4): ISO from ClinVar PMID:25741868
- Atp6v1a (ATPase H+ transporting V1 subunit A): ISO from ClinVar PMID:26350515
- Kctd19 (potassium channel tetramerization domain containing 19): ISO from ClinVar PMID:26350515
- Ahdc1 (AT hook, DNA binding motif, containing 1): ISO from ClinVar PMID:26350515
- Acp6 (acid phosphatase 6, lysophosphatidic): ISO from ClinVar PMID:26350515
- Slc25a16 (solute carrier family 25 member 16): ISO from ClinVar PMID:26350515
- Sox5 (SRY-box transcription factor 5): ISO from ClinVar PMID:26350515
- Uhmk1 (U2AF homology motif kinase 1): ISO from ClinVar PMID:26350515
- Dcaf6 (DDB1 and CUL4 associated factor 6): ISO from ClinVar PMID:25741868
- Slc1a1 (solute carrier family 1 member 1): ISO from ClinVar PMID:26350515
- Gabrb2 (gamma-aminobutyric acid type A receptor subunit beta 2): ISO from ClinVar PMID:26350515
- Pgap1 (post-GPI attachment to proteins inositol deacylase 1): ISO from ClinVar PMID:25804403

Disease: Cerebral Visual Impairment and Intellectual Disability
Identifier: DOID:9005335
Parent terms: is a intellectual disability; is a Vision Disorders
